Organism: Homo sapiens
Source: Harmonizome dataset GO Cellular Component Annotations 2015
Set type: cellular component

Genes (54):
- ACD (ACD shelterin complex subunit and telomerase recruitment factor)
- ATM (ATM serine/threonine kinase)
- BLM (BLM RecQ like helicase)
- CDK2 (cyclin dependent kinase 2)
- CHEK1 (checkpoint kinase 1)
- CHEK2 (checkpoint kinase 2)
- CTC1 (CST telomere replication complex component 1)
- DCLRE1B (DNA cross-link repair 1B)
- DHX36 (DEAH-box helicase 36)
- DMC1 (DNA meiotic recombinase 1)
- EID3 (EP300 interacting inhibitor of differentiation 3)
- ERCC1 (ERCC excision repair 1, endonuclease non-catalytic subunit)
- ERCC4 (ERCC excision repair 4, endonuclease catalytic subunit)
- H2AX (H2A.X variant histone)
- KASH5 (KASH domain containing 5)
- MRE11 (MRE11 double strand break repair nuclease)
- NBN (nibrin)
- NSMCE1 (NSE1 component of SMC5/6 complex)
- NSMCE2 (NSE2 SUMO ligase component of SMC5/6 complex)
- NSMCE3 (NSE3 component of SMC5/6 complex)
- NSMCE4A (NSE4A component of SMC5/6 complex)
- PIF1 (PIF1 5'-to-3' DNA helicase)
- PINX1 (PIN2 (TERF1) interacting telomerase inhibitor 1)
- POT1 (protection of telomeres 1)
- PTGES3 (prostaglandin E synthase 3)
- PURA (purine rich element binding protein A)
- RAD17 (RAD17 checkpoint clamp loader component)
- RAD50 (RAD50 double strand break repair protein)
- RAD51D (RAD51 paralog D)
- RIF1 (replication timing regulatory factor 1)
- RNF8 (ring finger protein 8)
- RPA2 (replication protein A2)
- SETX (senataxin)
- SLX4 (SLX4 structure-specific endonuclease subunit)
- SMC5 (structural maintenance of chromosomes 5)
- SMC6 (structural maintenance of chromosomes 6)
- SMG6 (SMG6 nonsense mediated mRNA decay factor)
- SPO11 (SPO11 initiator of meiotic double strand breaks)
- STN1 (STN1 subunit of CST complex)
- SUN2 (Sad1 and UNC84 domain containing 2)
- TELO2 (telomere maintenance 2)
- TEN1 (TEN1 subunit of CST complex)
- TEP1 (telomerase associated protein 1)
- TERB1 (telomere repeat binding bouquet formation protein 1)
- TERF1 (telomeric repeat binding factor 1)
- TERF2 (telomeric repeat binding factor 2)
- TERF2IP (TERF2 interacting protein)
- TERT (telomerase reverse transcriptase)
- TINF2 (TERF1 interacting nuclear factor 2)
- TNKS (tankyrase)
- TNKS2 (tankyrase 2)
- TP53BP1 (tumor protein p53 binding protein 1)
- XRCC5 (X-ray repair cross complementing 5)
- ZSCAN4 (zinc finger and SCAN domain containing 4)

Gene list: chromosome, telomeric region
The terminal region of a linear chromosome that includes the telomeric DNA repeats and associated proteins. (Gene Ontology, GO_0000781)
Link: http://amigo.geneontology.org/amigo/term/GO:0000781
